3-oxo-5-alpha-steroid 4-dehydrogenase (NADP+) activity
Danio rerio, Gene Ontology annotations

Catalysis of the reaction: 3-oxo-5alpha-steroid + NADP+ = a 3-oxo-delta(4)-steroid + H+ + NADPH.

Identifier: GO:0047751
Parent terms: is a 3-oxo-5-alpha-steroid 4-dehydrogenase activity; is a enone reductase activity
Aspect: molecular function
Evidence codes: IEA electronic annotation; ISS sequence or structural similarity

Genes annotated directly (2):
- srd5a3 (steroid 5 alpha-reductase 3): enables, IEA; ISS
- srd5a2b (steroid-5-alpha-reductase, alpha polypeptide 2b): enables, IEA
